Relations of Homo sapiens LEFTY1 in MSigDB transcription factor motif sets, through Pathway Commons

LEFTY1 has its expression controlled by ESR1 [PMID 25136773]; SMAD1; SREBF1.